NAE1
Homo sapiens, miEAA, miRTarBase mature

microRNAs (2):
hsa-miR-24-3p, hsa-miR-26b-5p
